GO term: positive regulation of hydrogen peroxide-mediated programmed cell death
Species: Sus scrofa
Database: Gene Ontology annotations
Description: Any process that activates or increases the frequency, rate or extent of hydrogen peroxide-mediated programmed cell death.
Identifier: GO:1901300
Synonyms: up regulation of hydrogen peroxide-mediated programmed cell death; up-regulation of hydrogen peroxide-mediated programmed cell death; upregulation of hydrogen peroxide-mediated programmed cell death
Parent terms: is a positive regulation of programmed cell death; is a regulation of hydrogen peroxide-mediated programmed cell death
Regulates: positively regulates hydrogen peroxide-mediated programmed cell death
Aspect: biological process
Evidence codes: IEA electronic annotation

Genes annotated directly (1):
- PAWR (pro-apoptotic WT1 regulator): involved in, IEA
